# skin (part 2 of 2)

Organism: Homo sapiens
Source: Harmonizome dataset GTEx Tissue Gene Expression Profiles
Set type: tissue
Association: gene-tissue associations by differential expression of gene across tissues
Measurement: gene expression by RNA-seq

The integument of an animal (as a fur-bearing mammal or a bird) separated from the body usually with its hair or feathers. (BRENDA Tissue and Enzyme Source Ontology, BTO_0001253)

High expression, continued:
CENPF, PICSAR, EGR3, POGLUT2, RACGAP1, EIF2AK2, TPM4, NOB1, ZNF654, RPTN, ERLIN1, CCN6, LMO1, SRPK2, WDR26, TOMM22P2, OR7E15P, SNX12, CLSPN, STMN2, ENO1, ZFP69B, TMEM115, MIR936, AHNAK2,
HSPA5, SGPL1, SRGAP2C, C5orf15, MME-AS1, DNAJB4, ARL8B, PLEKHG4, FAAP24, MINPP1, SNAP29, RAI14, APC, C1QTNF9B, MYCL, ELL2P1, ATP5PBP1, LINC00445, MIR210HG, HARS1, ADK, MMP27, FAM110A, MUC7, RPL7L1P2,
RACK1, DDX52, ESS2, ERGIC2, GCSAM, CUL4B, MIR193A, CDK15, CES5A, HMGN2P41, SSR1, CTR9, H2BC12L, ADAMTS12, KDELR2, SPG21, PGLYRP4, PIGUP1, NUP50, RRP9, ZIC1, IPO7P2, RPSAP15, RFT1, NPM1P31,
CHPF2, HTR1B, MEX3C, YME1L1, ZNF280A, NCBP2, IL17RE, ETV7, AQR, HES5, ZNF501, RPL29, MIR203A, RPL12P39, ITPRID1, PPIAP6, SH3BGRL3, AKAP4, HYCC1, TRIM7, RNASE7, PLK4, TRAPPC8, FBXL20, BEST2,
ZNF584, SLC6A9, VPS26A, ANKRD33B, TRIM29, KRTAP9-11P, UNG, PPRC1, GAPDHP29, NKIRAS2, EGLN3, AP1S1, RBM8B, NLE1, OGFRL1, DEGS2, PDIA3, CD248, SAMD11P1, PGBD4, LINC01546, PEX11B, TUBB, LAMB1, GGACT,
TMEM168, CLN8, DTD1, SSMEM1, MSX2, EDA2R, FARP2, LINC00460, OSBPL8, BICC1, ASAP1, DGCR2, TMED9, CDK7, EEF1A1P11, OMG, PSMC1P4, RIOK1, FERRY3, TUBG1, KRT5, MIR589, WNT5A-AS1, CACYBPP1, RPL7AP30,
ZIC4-AS1, ANXA9, PDS5A, BCAS2P2, SMARCC1, MRPS12, ZKSCAN5, ATP6V0A4, GRM7-AS1, SLC9A3P2, RINT1, DHX32, MYOF, KIF11, UBE2L3, DDX10P1, PAPPA2, CBX4, POLR2LP1, PLA2G4F, ZNF776, HMGN2P23, SRGAP2B, NCCRP1, KLK14,
GSTA3, FBXO27, LINC00842, ATG9A, ADCY8, RPL7AP31, RPL4, ADAM21, DEFB109B, NBPF8, NUFIP2, ZNF695, OR7E11P, NOP10, NCSTN, PRNT, JKAMP, KDSR, TCP11L1, RANBP1, RANGAP1, SNRPE, TLCD1, DNAJC24, POGLUT2P1,
ZRANB1, CWC27, MTF1, USP38, DNASE2, EXO1, C18orf63, MED19, AIFM1P1, STOML2, PDAP1, OSTC, KRT41P, PPM1J, PMEL, TRIM64FP, HNRNPA1P33, COX10-DT, SLC71A2, DDX31, MRGPRX1, CCT3, RPL13AP20, COL6A5, HAL,
PTGFR, SIM1, OR2AG2, KICS2, LINC02914, THUMPD3, AHCTF1P1, PRM2, HARBI1, BFAR, SF3B3, TFIP11, SLC9A7, DDX6, COPB1, NPM1P39, LONP1, TCAF1P1, GOPC, HORMAD1, BOD1L2, INHBA, FKBP1AP2, GTF3C3, MLIP-IT1,
RPL12P44, CLPTM1, PRMT5, INHBE, TP63, HNRNPA1P26, GTF2H5, UQCRFS1P2, TMEM254-AS1, ARHGAP23P1, RSL1D1, SLC38A9, GALNT1, REEP4, RPL29P11, ZP4, SERTAD1, CLIC1, TBATA, MIR4482, GTF3C2, ELMOD1, ZNF79, NPM1P14, MRPL4,
RNU5E-10P, NPM1P6, RGS20, MACROD2-IT1, SPANXD, JDP2, CPNE7, PRMT6, C2orf69, MAP10, EIF1AX-AS1, HAUS6, CDCA2, UBE3C, OR7E130P, SPRR2E, CHP2, ARNT2, IMP4, ERI1, DOHH, GYG1P2, PLBD2, RPL7AP11, ZDHHC20P4,
APRG1, CSNK1A1, PTGS1, LINC00868, CCDC63, KDM4A, PAPOLB, PUM3, NMNAT3, CDC42EP3, SNRNP40, IL22RA1, BCL2L2-PABPN1, ARGFXP2, CBY2, LY6D, NAV3, CRK, GSG1, SP8, SVEP1, AVPI1, CEP55, CTSK, GDF6,
ARL4AP1, ATP13A3, VIRMA, ZNF778, POLD2, UFD1, RDH13, RAB38, TXNRD1, BZW1P2, E2F7, KRT23, MIR137HG, SCAMP3, SLC44A5, CALR, ANKRD20A19P, ZNF622, HMMR, ADORA2B, UBE2SP2, MRPL37, TP53AIP1, RPF1, JMJD7,
TEN1, HTR7, UBE2Q1-AS1, EARS2, C1GALT1, ZNHIT2, VDAC1P10, TTC27, RPL7AP64, PPFIA3, VEGFC, FKBP1C, SMIM43, PIP, RIMBP3B, KRT126P, PSMD2, SLC1A5, IL20, SPOCD1, TM4SF20, CACNG7, CD276, PSMD12, PXDN,
MIR210, AIMP1, OR7E89P, TIMM9P1, PDGFRA, EXOC6B, PSPH, PKMP2, ALG3, LPAR1, PSMD7, RNASEH1P2, RPL18A, TMPOP1, MBTPS2, RBM8A, ARG1, HMGN1P30, HAUS2, RAD50, SUPV3L1, ASNS, LCE3D, FEM1A, RBM3,
TMEM43, CRIM1, FKBP10, CDKN2A, TANC2, DNAJC9, GAPDHS, CCDC152, HEXIM1, ARCN1, OST4, MELK, SLC20A1, ITGB1, KRT42P, ZNF849P, AIMP2, RPL27, NMT1, ISG20L2, SURF2, CDK12, ANXA8L1, PIRAT1, FGFR3,
RPL18AP3, MC5R, DPH5, NABP1, GPNMB, NXT2, PDE12, AXL, SPTSSB, KIAA1549L, FAM53A, CARMIL3, DDA1, DLEU2L, TSLIG3A, ATMIN, C6orf52, RPS11P5, PEDS1, TUBB2A, TRIM32, DPP4, PSMD14, BRCA1, NCAPG,
LHFPL7, IL20RA, CAPZA3, GAS6, CPA4, RPS12, TP53, PMS2CL, PRKD3, WDR87, HS2ST1, CPS1, EFNA5, TSSC2, RPS2P46, BTF3L4P2, TNS4, FOXI3, PSEN1, UGCG, NPR3, RPL29P19, ARF4, RPSA, ASPHD2,
API5, ZNF804A, IRX4-DT, KIF26B, UEVLD, CXCL14, MPIG6B, EXOSC4, EVA1B, RPS14, TOP2A, TUBB3, WDR41, PARG, PLEKHN1, PEAK1, RUMY2, ATP13A5, STUB1, SLC5A10, PRM1, FUCA2, MIR1302-11, BTG1, BPIFB4,
ANO10, ARPC1A, HEG1, RPL37, PIMREG, IRAK1, COPS3, SCEL, CLTC, CMA1, POLR3H, ETV4, TMEM213, PNPLA3, FTH1, ZDHHC20, ATP6AP2, UTP4, MAFB, CLEC11A, SNX8, OLA1, PUS3, RPS26P2, MSH2,
UBE2K, CARD14, MGAT2, ANKRD30A, OGFOD1, SDAD1, CXCL1, ZMYND19, POU3F3, FOXM1, CPM, FBXW8, POP4, MFSD2A, ACLY, RPS5, KIF2C, DLX1, FBLN2, MSH3, TBC1D23, SPMAP2, TUBA1C, TMEM69, GSX2,
RPUSD1, IKBKE-AS1, COL3A1, NBPF21P, GSDMC, HBS1L, RPL7P53, TULP4, MIS18A, PRR4, EIF4A3, TLK2P1, CUL2, TMA16, NAV2-AS5, MIR711, B4GALT2, NAV1, NVL, RBBP9, RPL12P41, IER5, PREP, STK24, TAF15,
FST, RCBTB2P1, SHLD2P3, USP17L1, HNRNPK, OR5E1P, PBK, ARF6, LYPD3, PATL1, MRPL52, UFSP1, PLEC, SGTB, DLEU1, TRUB2, PNPLA5, ANXA5, SLC52A1, RNF7, STRA8, ATRN, ALX4, INTS2, MRPL58,
RNF39, TBX18, NRP1, RNF222, FAM180B, LRP1, XRCC2, EIF3C, SLC52A2, GRIA1, SEPTIN7P7, BUB1B, NPM1P38, FAM167A, LCE3E, RAB1A, GCNT1, STAM, NOMO3, HS3ST3B1, VKORC1, EZH2, SCARNA4, TBL3, SDR16C5,
HAO2, IGFL4, RNF111, LINC00919, CTTNBP2NL, IRX6, COMMD5, SACS, GPR157, LINC00364, SNRPD2, SIAE, EIF2AK1, KRT17, XKR3, TCF20, PGAM4, LHX2, DAGLB, MASTL, OR10V3P, MTREX, DCTD, VPS36, HOXC10,
HOXC-AS3, SHOC2, TMEM79, APOOL, PLEKHG5, LANCL1, CTDP1, RNF126, CENPI, SAMTOR, PLRG1, SKA2P1, MYO19, PASD1, NR2C2, PSG9, DIS3, PAX3, BMPER, RPL23AP4, PINX1, ADIPOR1P2, PLA2G3, RPS29, QNG1,
ERBIN, IL6ST, MIPEP, FASTKD2, RWDD4P1, LRIT3, RPS16P9, ATP6V1B1, KTI12, LINC00960, SPOCK1, RGMB, AACS, TTC39C, MYO1B, C1QBP, GIP, OPA1-AS1, MRC2, HIVEP3, GNAT2, GSTCD, HIF1A-AS2, RPL4P5, DLGAP5,
SRM, SLC47A2, SPMIP10, BUB3, SULT2B1, SERPINH1P1, NIPAL1, SFT2D2, PLCZ1, PTCD2P2, OR5P2, ORC5, ANKRD17, ERCC6, FANCI, UBA52P6, RNA5SP44, TCP1, NOL11, VDAC1P2, LINC00624, NOA1, COL7A1, FHIP1A, CEP170,
EFNA4, SPRTN, GAPVD1, PHB1P13, ANGPT1, CBX3P9, MIR199A2, ZNF646, PDZD8, DAOA, DNMBP-AS1, MIR3191, IRF6, TNPO3, GPRIN1, KRT12, KRT18P9, AMBN, SSH1, SFN, NDFIP2-AS1, TCHP, NOTCH2NLA, STEAP3, EIF3D,
PRRX2, FAM234B, UBQLN1, SMARCA5-AS1, ALPK2, MIR4647, SPATA18, MTPAP, NDE1, ATP5MC1P6, GPR87, MORN3, MT2A, BRF2, SHOX2, SSR3, VPS13D, SLC38A4, ANKIB1, TMEM209, HUWE1, COLGALT1, RAB32, ADSS2, VDR,
PRR14L, WFDC11, EIF4EBP1, UBASH3B, CLDN1, MYO1E, DDIAS, COPS8P2, RPS2, SH2D5, MRPS16, DDX18, GPATCH3, RRAGA, CIAO1, METTL15, PMAIP1, TMEM131, RUMY4, TIMM29, MAP2K5, TAF2, KCNU1, VPS26B, S100A7A,
CENPA, VPS25, SPHK1, POM121L7P, GNL3, RPL8, SLC25A51, ZMYND8, HSPA9P1, CEACAMP10, USP32, USP49, SRD5A1, TEKTL1, RPS17, RPS3AP35, DENND10, LINC00462, ZC3H14, PSMC2, MAP2K4P1, CSF2, PUS7, NOL6, EME1,
BRAP, RPL7AP6, PPP1R14C, DENND2C, PTPRZ1, ZBTB11, LAMC2, TEX10, SNORA72, PSMB5, P4HA2, ZNRD2, DPF1, HEPHL1, KITLG, LINC00519, OSBPL6, RBMX2P5, DPYD-AS1, TENM2, TSN, KBTBD4, MARCHF3, PSMA2, SURF4

Low expression (787):
SPATA31A7, ANO5, HCG9, CSF3R, CMPK2, LINC00487, TMEM88, COX17, YPEL1, GPRIN3, PRORSD1P, RSAD2, LONRF3, DHTKD1, FCAR, ZNF641, C1orf162, LRRN2, SELENOK, MYO7A, F11, COX17P1, C19orf38, GAS2, LILRB1,
LILRB3, MGAT4A, NLRP12, LILRA1, CD38, PGPEP1, PARD6A, ACADM, TAFA1, NRL, GABRR2, SIGLEC16, EAF2, LILRA5, DERL3, NT5C1A, TMEM170B, GKAP1, TMEM120A, SIGLEC7, GBP7, ABHD3, TRGV9, CYBB, SIGLEC11,
IFNG-AS1, SLAIN1, KCNK17, LILRP1, DNAJC3-DT, GZMH, CD300LF, FCGR3A, NKG7, FAM177B, PLA1A, CLEC4D, RGS18, NTRK1, SLC11A1, HCG27, LILRA3, PLPBP, SPOCK2, SVIP, CARINH, SNAI3, SULT1A1, SPP1, SCARF1,
LILRB2, MTHFD2P1, POLR2CP1, TRGJP1, POU1F1, DUSP26, WDR11-DT, LGALS17A, LRRC25, CCRL2, GNGT2, DSCAML1, RNASE2, HAGH, TREML2, CCL4, IGHJ5, PLCB2-AS1, ITIH4-AS1, CEBPE, LAT2, BRICD5, KLRD1, BST2, IGKV1D-8,
ARHGAP42P1, GBP4, STX16-NPEPL1, FCRL3, ILDR2, HK3, SLC25A42, LINC00861, ZNF76, FCGR1BP, KIR2DL3, CREM, NCF1, LRMDA, NEUROG3, IGHV3-20, IGHV4-34, DTHD1, CCL4L1, VNN2, TMEM163, SIGLEC9, ADGRE1, SRP14-DT, OR10AD1,
MS4A7, NCR1, BPIFA2, FCGR1A, FCGR1CP, LY6G5C, CASP9, IGHM, C1QB, LINC00881, EOMES, ABCC13, P2RY6, DYSF, ENPP7, SLA2, ROGDI, C1QC, ITGAM, MAN2A2, DNMT3A, AOAH, SCIMP, DKFZP779L1853, CD80,
PLCB2, OSM, HES6, TLR7, ITIH2, ALPK3, IFNW1, C1QA, CDK2AP2, ADHFE1, CCR5, P2RY8, GPR45, RNF166, CLEC4E, SASH3, FXYD2, MUSTN1, CD180, TMOD1, BATF2, SUMO1P1, ANKRD46, STAB1, KLRC1,
PARVG, KLKB1, IGHV4-55, CEACAM21, MSR1, MTARC2, IRF9, SYNPO, SIGLEC14, LNP1, FAM78A, ABI3, PCED1B-AS1, CD244, CLEC6A, MYOM1, HHATL-AS1, MOB3C, ADORA3, KHDRBS2, GZMB, LILRB4, RPL7L1P9, YWHAQP5, IL12RB1,
CXXC4, SHISAL2A, SIGLEC12, FFAR1, FCGR2A, RPL9P33, CD53, PRF1, SDS, ACHE, ALDH1A1, ARHGAP4, VN1R105P, NCF1B, SUOX, IGHJ4, DRC8, EZHIP, CHN2, PCDH17, GPR34, SH2D2A, KALRN, TFEC, ZBP1,
BEND7, NCF1C, CXCR2P1, CCL4L2, ARHGAP9, ZNF564, ITGAX, DYTN, SLC25A34, FLOT1, CCL5, ITPK1-AS1, TSPAN12, LAIR1, SLC15A2, BTBD17, S100Z, DPEP3, SLC28A1, NECAB3, MIR3667HG, UROC1, CABP4, SIGLEC10, KIR3DL1,
RPL3P5, COQ10A, NXF5, PIK3CD-AS1, HNRNPA3P2, C18orf32, EBI3, SULT1A2, IQSEC1, HNRNPA1P70, KRT18P17, KCNN3, IQSEC3, ZNF620, NLRC3, SMDT1, SLC24A4, ITGAL, IGLV8-61, KIR2DL4, ADAMTSL2, MIR3936, LY86, MIR1257, NDUFAF7,
DNAJC19, SNORA47, MS4A14, EXOC6, BPI, CD300C, GCA, MCEMP1, RNF130, SOS1-IT1, PTP4A3, S100A12, MS4A6A, STARD8, KIR3DX1, CCDC159, CRELD1, EIF4E3, CROCCP4, LRRC4, TMEM150B, KLHL6, CHST15, LCN12, SAMSN1,
TSPOAP1, TUSC2, CR1, ZNF729, ANAPC16, TRGJ1, LAIR2, HEXD, LYSMD2, CEACAM16, RNU6-16P, SLC25A4, SPATA41, RASGRP2, RGL3, COLQ, PRSS50, VIP, GIMAP7, TMEM38A, LINC00880, IGHV6-1, KIR3DL2, NPY6RP, SLC40A1,
LINC00299, ERVK13-1, SARAF, GZMA, TMLHE-AS1, AMIGO1, CD14, CARD8, IGKV2D-29, LINC00957, IGHV3-73, SLC16A9, RHOU, MEFV, RASSF4, LRRC4C, MAMDC4, SCT, RNA5SP490, ZNF835, BPIFA4P, MX1, OFD1P10Y, IL10, MRPS18CP6,
IGHV1-24, MPP1, BIN2, AGBL3, PIK3CG, C19orf67, EPOR, IGHV1OR15-3, OSBPL7, MIR3665, FPR2, JAKMIP1, IGHG2, TM4SF18, MIR5196, PADI4, FN3K, KCNE3, LONRF2, EPCIP, HMGB3P22, PROK2, TRGJ2, CCDC110, CXCL10,
HERC2P3, TBX10, CRYBB1, LILRA2, TASL, FEZF1-AS1, ERO1B, PCBD1, C4orf50, PDE4C, CDK18, UNC13D, KIR2DS4, KCNH7, MLLT6, FCER1G, SCN1B, DOK3, NR3C2, HERC5, IGHV3-7, ENPP4, IGHV3-72, CEACAM3, NKX6-3,
PHOSPHO1, TLR8, ZHX2, GIMAP4, TLCD4, DISP3, NEU4, ITPR1-DT, CHRM3-AS2, CYP3A43, IGHV2-70, PZP, MYO1F, CD300E, TREML4, ZBTB10, C3AR1, SPATA24, IGHG3, MTARC1, FYB1, SHD, MROH8, TENT5C, SLC35G3,
RCC2P6, HMGN3, PRSS42P, NPSR1, OR52K2, TBXAS1, CD37, SPOCK3, HERC2P2, TBC1D29P, LINC00693, CAND2, TTBK1, CACFD1, TTC36, CDH23, ATP8A1, ARRB2, MSANTD1, PHF1, FCRL5, HGFAC, SYT2, CATIP, GPR88,
IGHV3-23, FCRL2, WDR38, SNX20, SYN1, CIROZ, GOLGA5P1, CLDND2, GPR82, IL10RB-DT, MIR1250, ABCB1, JSRP1, CYP21A2, GPA33, LINC00987, IGLC5, SORBS2, CD22, GHRLOS, GBA2, ST6GAL1, AKAP7, IGKV2-30, ZSCAN31,
ZMAT1, RNF157-AS1, CD19, KIAA0040, OCEL1, HEATR9, ADGRE3, MERTK, SULT1C4, KLHDC9, PTCRA, MEP1AP4, RAB39A, KLRB1, MS4A4A, ITLN1, HS3ST1, LINC02908, SNRPN, HCG14, ZDHHC20P1, PTTG2, IGKV4-1, SEMA6B, ATRNL1,
CHST1, ATP5MC2P3, IGHV3-33, IGHV4-61, ACSL6, PTP4A2P2, MIR29B2CHG, DDO, ATP1B2, PRKCQ, DENND4B, CPLX1, KCNK13, ABCD1, FUCA1, CHST4, DNAJC12, TRGV2, KIR2DP1, SELL, PPP1R9A, IGHV3-30, C3orf86P, IGLV3-10, IGHJ6,
GYS2, KCNQ1-AS1, IGKV1-12, PTPRB, IGHJ1, IGKV1D-16, SLC46A3, COLCA1, IGKV1-37, GPRC6A, PRSS51, GUCY1A1, CARD11, CCL3, ASCL1, RPS12P21, SLC22A8, WAS, VSTM1, CORO1A, MIR568, NOTCH4, EBAG9, IGKV2-28, LILRA6,
IGKV1D-27, GNG7, A2M-AS1, KLHL23, C4B, NLRP3, MNDA, LINC00315, GRK1, CXCR4, GVINP1, HMGN5, MEF2C-AS1, CCDC13, NHERF2, PIGP, NOS3, CD8A, CASP16P, POU5F1P6, C4A, SLC25A53, ZNF181, SLCO2B1, RNU6-8,
PZP2P, TYROBP, TOB1-AS1, CCR1, FASLG, UNC79, ENO3, CEP70, NCAM1, PLAAT4, IGLV7-46, PTPRC, CFI, FAM149A, HNRNPA1P9, HMGCLL1, PDCD1, TGFB3, IGLV4-60, IGIP, FUNDC2, IFNAR2, SFMBT2, AIF1, KCNC4,
ATP6V0E2-AS1, VWA5B2, ITGAD, HFM1, GNLY, SPATA25, GRAMD1A, RBM38, CPO, CBX7, SNAP91, LINC01933, GPM6A, IGLV1-40, CCL3L1, LDLRAD4, IGHV1-3, FAM151A, CD48, GBP5, IGKV1-5, CBX1P4, ALDH1L1-AS2, MIR223, LGALS9,
SUPT20HL2, PDE3B, FBXO9, PABPN1L, MEF2C, TRGC2, IGHJ2, TUBB1, WDR13, SATB1, TCF15, IGKV1D-13, ACYP2, IGHV4-4, SIGLEC5, SERPINB6, GZMK, OR4F7P, TRIM54, CD86, ZNF253, RASAL3, DENND11, CDIP1, MMP21,
APIP, CHRNA7, IGHGP, PTGES3L, CYTH4, PAX5, TRGV10, SIRPB2, ACAA1, TCIM, SNURF, B3GNT7, ZNF540, LINC00092, IGKV3-11, CCDC88B, RCSD1, DGKG, ATF7IP2, SSTR2, TMIGD2, PSTPIP1, CNTN5, RUFY4, IGLV4-69,
FCN1, BEND4, IGKV1D-12, PTPRN2, IGKV2D-23, MYH7B, A2M, CBX3P4, IGKV1-9, CASC9, TRBV3-1, THPO, FCRL1, VXN, RCHY1, THBS4-AS1, PACS2, NIPSNAP3B, MUCL3, BCL2L11, KLHDC2, NPIPP1, ALOX5AP, VN1R85P, KRT18P4,
BEND5, ST6GALNAC3, SPDYE2B, IGHV1-18, ARHGAP25, NCAM1-AS1, MZB1, AKAIN1, TGM2, SLC2A11, RAB6B, MAG, SPTB, IGKV3-20, AIFM3, MKKS, IGHG1, VAV1, HNRNPKP3, TRGV3, GNA14, KIF21B, MYO15A, TMEM25, SERPINA3,
KIF5C, IMPA1, IGHV3-49, ECHDC2, IGKV5-2, IGHV3-15, IFNA21, IGKV1-27, KIR2DL1, MPO, PAIP2, ADCY5, EPM2A, CARNS1, VSIG4, ACACB, PLIN5, CALCA, MTUS1, KLRG1, IGKV1-8, MLYCD, MYO15B, PPM1K, STK33,
IGHV4-59, FGF12, IGLV6-57, CATSPER3, IGLV10-54, IGKV3-15, HCST, CLYBL, TRGC1, HMGN1P37, MPL, PRSS46P, POU2AF1, ZNF853, PDE6B, CYP21A1P, CALCP, ME3, USHBP1, CX3CR1, CRIPTO, LINC00494, PPP1R3E, RGS7BP, IGLV2-11,
PRKAR2B, IL23R, OR52I2, DBH-AS1, PEG3, PKN1, CYP4V2, COLEC11, ACOXL, CTC1, XCL1, ALDH1L1
